# multivesicular body

Organism: Candida dubliniensis CD36
Source: Gene Ontology annotations
Aspect: cellular component
Evidence codes: IEA electronic annotation

A type of endosome in which regions of the limiting endosomal membrane invaginate to form internal vesicles; membrane proteins that enter the internal vesicles are sequestered from the cytoplasm.

Genes annotated directly (2):
- APE2 (metallo-aminopeptidase): located in, IEA
- LKH1 (bifunctional aminopeptidase/epoxide hydrolase): located in, IEA

Identifier: GO:0005771
Synonyms: multivesicular endosome; MVB; MVE
Parent terms: is a late endosome
